# atrial heart septal defect 3

Organism: Xenopus laevis
Source: Alliance of Genome Resources disease annotations
Evidence codes: IEA electronic annotation

An atrial heart septal defect type 3 that has material basis in heterozygous mutation in the myosin heavy chain-6 gene (MYH6) on chromosome 14q12.

Associated genes (2):
- myh6.L (myosin, heavy chain 6, cardiac muscle, alpha L homeolog): implicated via orthology, IEA based on MYH6 (Hsa)
- myh6.S (myosin, heavy chain 6, cardiac muscle, alpha S homeolog): implicated via orthology, IEA based on MYH6 (Hsa)

Identifier: DOID:0110108
Synonyms: ASD3; atrial septal defect 3
Parent terms: is a atrial heart septal defect; is a genetic disease
